Organism: Homo sapiens
Source: Harmonizome dataset CCLE Cell Line Gene CNV Profiles
Set type: cell line
Association: gene-cell line associations by copy number variation of gene across cell lines
Measurement: copy number variation by microarray

High copy number (751):
PRR35, NME4, LUC7L, METTL26, MCRIP2, MRPL28, HBA1, HAGHL, HBM, HBZ, MIR3176, NHLRC4, RGS11, FBXL16, ANTKMT, PGAP6, WDR24, DECR2, AXIN1, PIGQ, CIAO3, RHBDL1, ARHGDIG, HBA2, PDIA2,
LINC00235, LOC100134368, WDR90, MIR5587, NPRL3, METRN, CAPN15, RAB11FIP3, WFIKKN1, CCDC78, HBQ1, RHOT2, JMJD8, RAB40C, FAM234A, STUB1, GRIA3, IL36RN, IL36B, IL38, IL36A, IL1B, IL1A, IL37, IL36G,
NXPE4, NXPE1, CKAP2L, REXO2, RBM7, NCMAP, MAMLD1, MIR2114, AFF2, LOC100129520, EOLA2-DT, EOLA2, XIAP, STAG2, C1GALT1C1, MCTS1, CUL4B, KRTAP5-5, IL1RN, MTM1, MTMR1, CD99L2, HMGB3, CT47A8, CT47A5,
CT47A4, CT47A3, GLUD2, CT47A2, CT47A1, CT47A9, CT47A6, CT47A12, CT47A7, CT47A11, CT47A10, CT47B1, NNMT, C11orf71, ENOX2, ARHGAP36, MAGEA8, MAGEA11, DCAF12L2, THOC2, PSD4, PAX8-AS1, SOWAHD, SNORA69, RPL39,
NKRF, SEPTIN6, RHOXF1, TMEM255A, NDUFA1, UBE2A, UPF3B, LAMP2, STEEP1, NKAPP1, RNF113A, ZBTB33, MIR766, ATP1B4, SLC25A5-AS1, PGRMC1, SLC25A5, ZNG1B, VMA21, GPR50, MIR4330, PRRG3, FATE1, CNGA2, MIR452,
MAGEA4, GABRE, TPSB2, TPSAB1, TSR3, GNPTG, BAIAP3, UBE2I, TPSD1, HTR3A, CRAMP1, ZBTB16, UNKL, TPSG1, CACNA1H, ZNF280C, RAB33A, GPR119, RBMX2, SLC25A14, TMEM185A, EOLA1-DT, IDS, DCAF12L1, PRR32,
SLC25A43, PAX8, LOC202181, B4GALT7, CDHR2, MIR3177, JPT2, PASD1, UQCC4, TMEM204, PRSS27, ZNF174, MTRNR2L4, OR2C1, ZSCAN32, NAA60, ZNF597, C16orf90, HTR3B, MIR4516, RAB26, MIR3180-5, SNORD60, MIR1225, PKD1,
MLST8, ECI1, BRICD5, E4F1, PGP, DNASE1L2, CASKIN1, TRAF7, NRP2, LOC728554, PROP1, SMIM3, TMPRSS5, CLDN25, ZW10, USP28, EOLA1, MEFV, OR1F1, OR1F2P, ZNF200, ZNF75A, LINC00921, ZNF263, TIGD7,
OCRL, XPNPEP2, ELF4, BCORL1, SASH3, AIFM1, APLN, SMARCA1, SH2D1A, CES1, RCN1, WT1-AS, FAM193B, DDX41, DOK3, PDLIM7, TMED9, SLX4, DNASE1, NLRC3, IFT38, WT1, IL18, BCO2, TEX12,
TIMM8B, PLET1, PTS, SDHD, FDXACB1, CFAP68, SMIM22, ROGDI, GLYR1, UBN1, DNAAF8, SEPTIN12, ZNF500, CCDC154, CLCN7, IFT140, PTX4, MIR3178, ATP6V0C, TBC1D24, AMDHD2, CEMP1, TEDC2, NTN3, CCNF,
ABCA17P, ZNF804A, SRRM2-AS1, ELOB, SRRM2, MIR940, RNPS1, MIR3677, MIR4717, ABCA3, ZDHHC9, UTP14A, NUDT16L1, TRIM52, TRIM41, MIR4638, SNORD96A, SNORD95, RACK1, ANKS3, PAX6, DCDC1, IMMP1L, ELP4, DNAJC24,
PAX6-AS1, NKAP, MIR4281, SNCB, DBN1, PFN3, GRK6, PRR7-AS1, PRR7, F12, SLC34A1, EIF4E1B, RGS14, LMAN2, TSPAN17, IGFALS, NUBP2, SPSB3, GPRIN1, DNAH7, ANKK1, NCAM1-AS1, TTC12, EME2, MRPS34,
NME3, MAPK8IP3, MIR4301, DRD2, PIH1D2, NKAPD1, CRYAB, C11orf52, DLAT, DIXDC1, HSPB2, HSPB2-C11orf52, TELO2, ZSCAN10, ZNF205, ZNF213, ZNF205-AS1, SNORA78, SNORA64, RPS2, SNORA10, SNHG9, NTHL1, NPW, GFER,
SYNGR3, NDUFB10, RPL3L, NHERF2, MSRB1, ZNF598, TBL3, NOXO1, RNF151, HS3ST6, HAGH, MEIOB, FAHD1, PRSS21, LINC00254, PRSS30P, PRSS41, PRSS33, ZG16B, PRSS22, TSC2, FLYWCH2, KREMEN2, FLYWCH1, CORO7-PAM16,
VASN, PAM16, CORO7, UBALD1, MGRN1, C16orf96, DNAJA3, CDIP1, HMOX2, NMRAL1, SLC39A10, MIR548I3, GABRA1, LINC00847, HEIH, BTNL9, MGAT1, OR2Y1, ZFP62, BTNL3, GRIN2A, CARHSP1, ADCY9, FGFR4, UIMC1,
RAB24, MXD3, ZNF346, PRELID1, HK3, NSD1, NAGPA-AS1, CREBBP, TRAP1, FAM153CP, NCAM1, ALG9, PPP2R1B, HCFC1R1, TNFRSF12A, CLDN9, CLDN6, MMP25, LOC100128770, BICDL2, IL32, THOC6, GREP1, PAQR4, PKMYT1,
GLIS2, SCGB3A1, FLT4, GSG1L, CNOT6, HAPSTR1, TMEM186, PMM2, ERCC4, MIR193B, MIR365A, MRTFB, OR2V2, TRIM7, AKAP14, UNC5A, NAGPA, ALG1, EEF2KMT, C16orf89, PPL, SIK2, LOC100507501, TFAP4, SRL,
BTNL8, PARN, TUFM, MIR4721, OR2V1, SLC19A1, ABAT, THUMPD1, EMP2, SEC14L5, ATF7IP2, BFAR, PLA2G10, LOC652276, FLJ42627, OR8H1, OR8K3, OR5T1, RRN3P2, NFATC2IP, MIR4517, CD19, RABEP2, ATXN2L, TMEM114,
METTL22, MBD5, GP2, UMOD, PDILT, TEKT5, MIR4466, MIR4718, XPO6, IL27, APOBR, CLN3, NUPR1, SGF29, SULT1A2, NTAN1, SBK1, XYLT1, SULT1A1, SPNS1, LAT, RSL1D1, GSPT1, LITAF, RRN3,
LRRC37B, UMODL1, TVP23A, NUBP1, USP7, ERI2, ACSM3, MAGEA5P, MIR105-2, MIR767, MIR105-1, MAGEA12, MAGEA3, CSAG1, MAGEA6, PNMA5, PNMA3, ARID1B, PDPK1, TNFRSF17, SAMD5, TNP2, PRM1, PRM3, PRM2,
ARL6IP1, SNN, DEXI, CIITA, SH2B1, LOC100289092, ATP2A1, MIR3180-4, RMI2, KCTD5, RPS15A, PACRG, ACSM5, MAGEA10, LOC100533997, CETN2, GABRQ, NSDHL, TXNDC11, CPPED1, BGN, ABCC6P2, FAM153A, MOB2, GPR139,
EIF3M, SOCS1, ERVK13-1, SMG1, ACSM1, CLEC16A, KATNIP, ACSM2A, CCNQ, DUSP9, SSR4, PDZD4, PLXNB3, SRPK3, IDH3G, PNCK, SLC6A8, BCAP31, ABCD1, L1CAM, ZFP92, GDE1, TMC5, ZNF185, KNOP1,
CCP110, VPS35L, BCAR4, GPRC5B, ACSM2B, ZC3H7A, TMC7, COQ7, COL18A1, CLEC19A, GABRA3, ITPRIPL2, RENBP, NAA10, AVPR2, HAUS7, MAGEA1, ZNF275, NOMO1, ATP2B3, TFAP2B, TFAP2D, FAM3A, SYT17, CADM1,
CCDC73, PRRG4, CTAG2, TMLHE, IQCK, FBXO3, CEP55, MIR484, ABCC1, NDE1, OPN1LW, MIR3202-2, TMEM187, MIR3202-1, HCFC1, ARHGAP4, IRAK1, MIR718, TREX2, FGF1, CMC4, FUNDC2, MTCP1, BRCC3, IKBKG,
G6PD, TKTL1, TEX28, GAB3, SNORA36A, SNORA56, MIR664B, DKC1, SMIM9, F8, RAB39B, CLIC2, MARF1, AMY2A, MYOF, RPL10, SNORA70, MECP2, CPXCR1, SLC10A3, MPP1, QSER1, CEP20, SNX29, MPV17L,
FFAR4, OSGIN2, KLHL4, DNASE1L1, TAFAZZIN, PRIM2, LINC00923, UBL4A, GDI1, LAGE3, PLXNA3, FAM50A, ATP6AP1, DECR1, DEPDC7, LRRC37A2, SPAG16, NSF, BMERB1, NOMO2, NBN, FLNA, EMD, CSTF3-DT, VBP1,
ABCC6, KIAA1549L, ARRDC4, LINC00294, TCP11L1, CSTF3, SIPA1, MIR4690, MYH11, RNU6-35P, SLC25A45, TIGD3, DPF2, PCNX3, SELENOS, SNRPA1, LOC100507472, MIR1469, NR2F2, DPRXP4, ADAP2, SIPA1L2, MIR4714, MIR4733, RNF135,
HIPK3, ABCC6P1, PDXDC1, SPATA8, KIT, FAM169BP, ALDH1A3, LRRK1, MIR4725, MIR365B, MIR193A, CDH2, SYNM, LRRC28, TTC23, TM2D3, RNASE3, LYSMD4, HPGD, TENM1, FRMD8, UTP6, LINS1, ASB7, DNM1P46,
MIR4276, CHSY1, PGPEP1L, MIR4724, MEF2A, GSX2, PKD1P1, NEAT1, IGF1R, OR4F15, OR4F6, TARS3, COPRS, MAP3K11, ZNRD2, FAM89B, ZNRD2-DT, LYPD6, PCSK6, RPL21P44, CHIC2, RNASE2CP, NSFP1, PDGFRA, MIR612,
KCNH7, SPATA41, PKHD1, RAB11FIP4, MIR30A, OMG, KCNK7, EHBP1L1, EVI2B, MMADHC, STK31, LINC00472, ADAMTS17, TREX1, CERS3, EVI2A, TMA7, ATRIP, PLXNB1, CCDC51, PFKFB4, OR4F13P, RND3, SPRY2, ZEB2-AS1,
LTBP3

Low copy number (448):
GPR173, LINC00588, SDCBP, ST18, TOX, FAM110B, TSPYL2, LOC100507651, LOC286177, UBXN2B, BPNT2, CCDC178, TNFSF13B, FUT2, SPMAP2L, CYP7A1, PLS3, NSMAF, CLRN1, HSPA5, RABEPK, EHBP1, KDM5C, PCMTD1, PXDNL,
TRIM64, IQSEC2, MROH2B, LOC100506548, TTC33, PTGER4, RPL37, SNORD72, TSKS, LOC153684, CCL28, HMGCS1, LOC100132356, NIM1K, TMEM267, ANXA2R, PAIP1, C5orf34, LOC648987, SRGAP1, GLE1, OXCT1, FUZ, MED25, MRPS30,
ABL1, MRM2, NUDT1, SCAI, AP2A1, GLDC, IRF2, DAB2, PRKAA1, F2, NNT, PPP6C, SVEP1, SELENOP, RIMOC1, ZBTB35, FBXO4, DYNC2I2, SPTAN1, SHROOM4, RICTOR, SNX8, SPI1, CFAP299, SUGP1,
GHR, CA10, CCDC152, PLCXD3, FYB1, KDM8, LRATD1, ABCB5, SLC25A13, MAU2, SNTG1, CARD6, COP1, SERPINI2, PDCD10, ZBBX, LRRC77P, SIX4, GOLIM4, TRMT5, CDC50B, C6, NSMCE1, LINC00645, FOXK1,
KICS2, SNORA79, SMIM24, MPP7, PSAT1, WDR49, SLC9A9, FGF10, SERPINI1, CELF5, SLC38A6, FSCB, MNAT1, LOC100287846, LINC03033, GTF2A1, TUSC7, EEF2K, LINC00293, ANKS1B, OAT, GPR26, ABRAXAS2, TEX36-AS1, HCN1,
LOC283038, MMP21, FLJ37035, TEX36, EDRF1, UROS, MIR4484, BCCIP, SMOC1, KLHDC7A, TSHR, MICAL2, LSAMP, C9, SNAI2, CEBPD, NKX1-2, ZRANB1, EEF1AKMT2, FAM53B, CHST15, DHX32, MIR4296, UBE2V2, PADI6,
PADI4, SDHB, ATP13A2, CLXN, MCM4, PPDPFL, KCNQ1, KCNA1, KCNA5, TIGAR, SMG6, PARP11, USP25, ACTL8, GATAD2A, MAGI2-AS3, FGF23, FERRY3, NDUFA9, GALNT8, RAD51AP1, KCNA6, DYRK4, FGF6, MGARP,
NDUFC1, CPXM2, CLRN3, FUBP1, NEXN, INSYN2A, NPS, RCC2, PADI3, PADI2, ARHGEF10L, GRPEL1, FLJ36777, LOC100129931, CFAP184, TADA2B, MIR4454, S100P, MRFAP1L1, LOC93622, BLOC1S4, MRFAP1, KIAA0232, EGOT, AKAP3,
NFIC, FOXI2, CYP2A7, MKI67, JAKMIP1, RPLP2, SNORA52, POLR2L, CEND1, TSPAN4, PIDD1, SLC25A22, LOC171391, EPS8L2, LRRC56, HRAS, RASSF7, LMNTD2, CHID1, GATD1, C7, MIR4798, PAX7, MAN2B2, WFS1,
MFAP2, FIG4, AK9, TBC1D14, NTF3, EGFEM1P, AP2A2, FANK1, LOC285484, RNH1, CD151, CRACR2B, PNPLA2, MIR210HG, MIR210, LOC143666, LOC283299, IRF7, SCT, OR5E1P, CDHR5, PTDSS2, FDFT1, LHPP, PADI1,
TRIM48, TMEM80, DRD4, MIR4297, CTAGE7P, GLRX3, NECAP2, MIR4274, MIR378D1, CROCCP3, ZNF511, TUBGCP2, SPRN, ECHS1, PRAP1, FUOM, CALY, MIR3944, PRKDC, ZDHHC6, PTPRE, MIGA1, PHRF1, MAD1L1, DEAF1,
C10orf143, EBF3, SZRD1, LINC01168, NKX6-2, CRIPAK, LOC100129917, TACC3, SLBP, FAM53A, TMEM129, NICOL1, ASPNAT, ADAM8, SCART1, CPLANE2, ARHGEF19, LINC02870, PWWP2B, RNF212, TMED11P, BNIP3, LINC01164, PPP2R2D, ANO2,
EPHA2, MIR378C, SPIDR, GPC6, SLC75A1, SH3BP2, HIF1A, LOC100130872, SPON2, CRMP1, MYL5, ATP5ME, SLC49A3, PRKCH, SHISA9, ADGRA1, PCGF3, LRRC27, IGSF21, MIR943, FBXO42, ACSL5, C10orf90, AFAP1-AS1, MXD4,
HAUS3, MIR4800, LOC100133461, CROCC, TALDO1, KDM5A, NOP14, NOP14-AS1, ZNF141, ZNF876P, HGFAC, LRPAP1, HTT-AS, UVSSA, MAEA, NELFA, SCARNA22, LETM1, LINC00955, ADRA2C, POLN, GNAQ, GRK4, CTBP1-DT, ABCA11P,
LYAR, ZBTB49, OTOP1, TMEM128, KNDC1, UTF1, VENTX, MIR202, CCDC77, RGS12, ADD1, SLC6A13, TNIP2, ZNF732, DOK7, PDE6B, LINC01587, MSX1, NBDY, DPYSL4, SEMA3E, ZNF721, FGFR3, PAOX, AFAP1,
PIGG, OPN1MW2, FAM193A, OPN1MW, PSAPL1, CYTL1, PCDH11X, MGMT, NSD2, FGFRL1, SLC26A1, IDUA, RNF4, NSG1, STX18, GAK, MSANTD1, CYP2A6, DDX11L10, THADA, CFAP99, CHRFAM7A, HTT, STXBP5-AS1, ST6GALNAC3,
JAKMIP3, STK32C, EVC, ZFYVE28, VTI1A, C2CD2, CPLX1, TRIM64B, FRG2B, LOC574538, ATP10A, STX18-AS1, ZNF446, INPP5A, SLC27A5, TMEM175, DGKQ, ING1, IRS2, MYO16-AS1, SPATA21, ZNF324, MIR548AE2, B4GALNT3, NINJ2,
NAXD, CTBP1, EVC2, PRECSIT, ANKRD10, CDKN2B, TCERG1L, CARS2, COL4A2-AS1, BIVM-ERCC5, ERCC5, MIR548AS, TEX29, CFAP46, CTBP2, METTL21EP, METTL21C, TEX30, LRTM3, ZBTB45, SDHAP1, INPP4B, WHAMMP1

Set: HEC50B
cell line derived from endometrium (Cancer Cell Line Encyclopedia)
